patterned macular dystrophy 2
Mus musculus, Rat Genome Database disease ontology annotations

A patterned macular dystrophy characterized by bilateral accumulation of pigmented or yellowish material at the level of the retinal pigment epithelium in lesions that resemble the wings of a butterfly that has material basis in heterozygous mutation in the CTNNA1 gene on chromosome 5q31.

Identifier: DOID:0060864
Synonyms: butterfly-shaped pigmentary macular dystrophy 2; butterfly-shaped pigmentary maculary dystrophy 2; MDPT2
Parent terms: is a patterned macular dystrophy
Evidence codes: IAGP association of genotype and phenotype; ISO sequence orthology

Genes annotated directly (1):
- Ctnna1 (catenin alpha 1): IAGP from MouseDO; ISO from OMIM; ISO from ClinVar PMID:25741868
